FOS (Fos proto-oncogene, AP-1 transcription factor subunit) (part 9 of 9)
Homo sapiens, GTRD 20.06

Method: at least one ChIP-seq meta-cluster of the factor in the promoter, -1000 to +100 bp from the transcription start site

Bound genes, continued:
SSH2, SSH3, SSMEM1, SSNA1, SSPN, SSPN-AS1, SSR1, SSR1P2, SSR2, SSR3, SSR4, SSR4P1, SSRP1, SSTR2, SSTR3, SSTR5, SSTR5-AS1, SSU72, SSU72-AS1, SSUH2, SSX1, SSX13P, SSX2IP, SSX3, SSX5,
SSX7, SSX9P, ST13, ST13P9, ST14, ST18, ST20, ST20-MTHFS, ST3GAL1, ST3GAL2, ST3GAL3, ST3GAL4, ST3GAL5, ST3GAL6, ST6GAL1, ST6GALNAC1, ST6GALNAC2, ST6GALNAC4, ST6GALNAC4P1, ST6GALNAC6, ST6GALNAC6-1, ST7-AS1, ST7-OT4, ST7L, ST8SIA1,
ST8SIA5, STAB1, STAC3, STAG1, STAG1-DT, STAG2, STAG3, STAG3L1, STAG3L3, STAG3L4, STAG3L5P, STAM, STAM-DT, STAM2, STAMBP, STAP1, STAP2, STAR, STARD10, STARD13, STARD13-AS, STARD3, STARD3NL, STARD4, STARD4-AS1,
STARD5, STARD6, STARD7, STARD8, STARD9, STAT1, STAT2, STAT3, STAT4, STAT4-AS1, STAT5A, STAT5B, STAT6, STATH, STAU1, STAU2, STAU2-AS1, STC1, STC2, STEAP1, STEAP2, STEAP2-AS1, STEAP3-AS1, STEAP4, STEEP1,
STIL, STIM1, STIM1-AS1, STIM2, STIM2-AS1, STIMATE, STIMATE-MUSTN1, STING1, STIP1, STK10, STK11, STK11IP, STK16, STK17A, STK17B, STK24, STK25, STK26, STK3, STK32B, STK32C, STK33, STK35, STK36, STK38,
STK38L, STK4, STK4-DT, STK40, STKLD1, STMN1, STMN3, STMN4, STMP1, STN1, STOM, STOML1, STOML2, STOML3, STON1, STON1-GTF2A1L, STON2, STPG1, STPG2, STPG4, STRA6, STRADA, STRADB, STRAP, STRBP,
STRC, STRIP1, STRIP2, STRN, STRN3, STRN4, STT3A, STT3A-AS1, STT3B, STUM, STX10, STX11, STX12, STX16, STX16-NPEPL1, STX17, STX18, STX18-AS1, STX1A, STX1B, STX2, STX3, STX4, STX5, STX5-DT,
STX6, STX7, STX8, STXBP1, STXBP2, STXBP3, STXBP4, STXBP5, STXBP5-AS1, STXBP5L, STXBP6, STYK1, STYX, STYXL1, SUB1, SUCLA2, SUCLA2-AS1, SUCLG1, SUCLG2, SUCLG2-DT, SUCO, SUDS3, SUFU, SUGCT, SUGCT-AS1,
SUGP1, SUGP2, SUGT1, SUGT1-DT, SUGT1P1, SUGT1P2, SUGT1P3, SUGT1P4-STRA6LP, SUGT1P4-STRA6LP-CCDC180, SULF1, SULF2, SULT1B1, SULT1C4, SULT1E1, SULT2B1, SULT6B1, SUMF2, SUMO1, SUMO2, SUMO2P16, SUMO3, SUN1, SUN2, SUN3, SUOX,
SUPT16H, SUPT20H, SUPT3H, SUPT4H1, SUPT5H, SUPT6H, SUPT7L, SUPV3L1, SURF1, SURF2, SURF4, SURF6, SUSD1, SUSD4, SUSD6, SUV39H1, SUV39H2, SUZ12, SV2B, SVBP, SVEP1, SVIL, SVIL-AS1, SVIP, SVOP,
SWAP70, SWI5, SWSAP1, SWT1, SYAP1, SYBU, SYCE2, SYCE3, SYCN, SYCP2, SYCP2L, SYDE2, SYF2, SYK, SYMPK, SYN1, SYN3, SYNC, SYNCRIP, SYNE1, SYNE1-AS1, SYNE2, SYNE3, SYNE3-AS1, SYNGAP1,
SYNGR3, SYNGR4, SYNJ1, SYNJ2, SYNJ2BP, SYNJ2BP-COX16, SYNM, SYNPO, SYNPO2, SYNPO2L-AS1, SYNPR, SYNRG, SYP, SYPL1, SYPL1P2, SYPL2, SYS1, SYS1-DBNDD2, SYT1, SYT11, SYT12, SYT14, SYT16, SYT17, SYT4,
SYT5, SYT7, SYT8, SYT9, SYT9-AS1, SYTL1, SYTL2, SYTL3, SYTL5, SYVN1, SZRD1, SZT2, SZT2-AS1, TAAR3P, TAB1, TAB2, TAB3, TAC1, TACC1, TACC2, TACC3, TACO1, TACR1-AS1, TACR2, TADA1,
TADA2A, TADA2B, TADA3, TAF1, TAF10, TAF11, TAF12, TAF13, TAF15, TAF1A, TAF1A-AS1, TAF1B, TAF1C, TAF1D, TAF2, TAF3, TAF4, TAF4B, TAF5, TAF5L, TAF6, TAF6L, TAF7, TAF8, TAF9,
TAFA2, TAFA3, TAGAP, TAGAP-AS1, TAGLN, TAGLN2, TAL1, TALDO1, TAMALIN, TAMM41, TANC1, TANC2, TANGO2, TANGO6, TANK, TAOK1, TAOK2, TAOK3, TAP1, TAP2, TAPBP, TAPBPL, TAPT1, TARBP1, TARBP2,
TARDBP, TARID, TARS1, TARS2, TARS3, TAS1R1, TAS2R1, TAS2R19, TASOR, TASOR2, TASP1, TAT-AS1, TATDN1, TATDN2, TATDN3, TAX1BP1, TAX1BP1-AS1, TAX1BP3, TBC1D1, TBC1D10A, TBC1D10B, TBC1D12, TBC1D13, TBC1D14, TBC1D15,
TBC1D16, TBC1D17, TBC1D19, TBC1D2, TBC1D20, TBC1D22A, TBC1D22B, TBC1D23, TBC1D24, TBC1D25, TBC1D2B, TBC1D31, TBC1D32, TBC1D3P1, TBC1D3P1-DHX40P1, TBC1D3P7, TBC1D4, TBC1D5, TBC1D8, TBC1D8B, TBC1D9, TBC1D9B, TBCA, TBCB, TBCC,
TBCCD1, TBCD, TBCEL, TBCK, TBILA, TBK1, TBKBP1, TBL1X, TBL1XR1, TBL2, TBL3, TBP, TBPL1, TBPL2, TBX1, TBX15, TBX18, TBX2, TBX20, TBX21, TBX3, TBX4, TBX5-AS1, TBX6, TBXA2R,
TBXAS1, TCAF1, TCAIM, TCAM1P, TCEA1, TCEA2, TCEAL7, TCEAL8, TCEAL9, TCEANC, TCEANC2, TCERG1, TCERG1L, TCF12, TCF15, TCF19, TCF21, TCF23, TCF25, TCF3, TCF4, TCF4-AS1, TCF7, TCF7L1, TCF7L2,
TCFL5, TCHP, TCIM, TCIRG1, TCL1A, TCN1, TCN2, TCOF1, TCP1, TCP11, TCP11L1, TCP11L2, TCTA, TCTN1, TCTN2, TCTN3, TDG, TDH, TDO2, TDP1, TDP2, TDRD10, TDRD15, TDRD3, TDRD6,
TDRD6-AS1, TDRD7, TDRD9, TDRG1, TDRKH, TDRKH-AS1, TEAD1, TEAD2, TEAD3, TEAD4, TEC, TECPR1, TECPR2, TECR, TECTA, TEDC1, TEDC2, TEF, TEFM, TEKT1, TEKT3, TEKTIP1, TELO2, Telomerase-vert, TENM1,
TENM2, TENM3, TENM4, TENM4-AS1, TENT2, TENT4A, TENT4B, TENT5A, TENT5B, TENT5C, TENT5C-DT, TEP1, TEPSIN, TERB2, TERC, TERF1, TERF2, TES, TESC, TESK1, TESK2, TESMIN, TESPA1, TET2, TET3,
TEX10, TEX101, TEX12, TEX14, TEX14BP, TEX15, TEX19, TEX2, TEX22, TEX26-AS2, TEX261, TEX264, TEX30, TEX41, TEX46, TEX53, TEX9, TFAM, TFAP2A, TFAP2C, TFAP2D, TFAP2E-AS1, TFAP4, TFB1M, TFB2M,
TFCP2, TFDP1, TFDP2, TFE3, TFEB, TFEC, TFF1, TFF3, TFG, TFIP11, TFIP11-DT, TFPI2, TFPT, TFR2, TFRC, TG, TGDS, TGFA, TGFB1, TGFB1I1, TGFB2, TGFB3, TGFBI, TGFBR1, TGFBR2,
TGFBRAP1, TGIF1, TGIF2, TGILR, TGM1, TGM2, TGM5, TGOLN2, TGS1, TH, TH2LCRR, THADA, THAP1, THAP10, THAP11, THAP12, THAP12P3, THAP2, THAP3, THAP4, THAP5, THAP6, THAP7, THAP7-AS1, THAP8,
THAP9, THAP9-AS1, THBD, THBS1, THBS3, THBS3-AS1, THBS4, THBS4-AS1, THEM4, THEM6, THG1L, THNSL1, THNSL2, THOC1, THOC2, THOC5, THOC6, THOC7, THOP1, THPO, THRA, THRAP3, THSD1, THSD4, THSD7A,
THSD7B, THTPA, THUMPD1, THUMPD3, THUMPD3-AS1, THYN1, TIA1, TIAL1, TIAM1, TIAM1-AS1, TIAM2, TICAM1, TICAM2, TICRR, TIE1, TIGAR, TIGD1, TIGD2, TIGD3, TIGD4, TIGD5, TIGD6, TIGD7, TIGIT, TILRLS,
TIMELESS, TIMM10, TIMM10B, TIMM13, TIMM17A, TIMM17B, TIMM21, TIMM22, TIMM23, TIMM23B, TIMM29, TIMM44, TIMM50, TIMM8B, TIMM9, TIMMDC1, TIMP1, TIMP2, TIMP3, TINAG, TINAGL1, TINF2, TIPARP, TIPE1, TIPE2,
TIPIN, TIPRL, TIRAP, TIRAP-AS1, TJAP1, TJP1, TJP2, TJP3, TK1, TK2, TKFC, TKT, TLCD1, TLCD3B, TLCD4, TLCD4-RWDD3, TLCD5, TLDC2, TLE1, TLE1-DT, TLE2, TLE3, TLE4, TLE5, TLE6,
TLK1, TLK2, TLL1, TLL2, TLN1, TLN2, TLNRD1, TLR1, TLR10, TLR2, TLR3, TLR4, TLR5, TLR6, TLX3, TM2D1, TM2D2, TM2D3, TM4SF1, TM4SF1-AS1, TM4SF19, TM4SF19-AS1, TM4SF20, TM4SF4, TM6SF1,
TM7SF2, TM7SF3, TM9SF1, TM9SF2, TM9SF3, TM9SF4, TMA16, TMA7, TMA7B, TMBIM1, TMBIM4, TMBIM6, TMC1, TMC4, TMC6, TMC7, TMC8, TMCC1, TMCC1-DT, TMCC2, TMCC3, TMCO1, TMCO2, TMCO4, TMCO5A,
TMCO6, TMED1, TMED10, TMED2, TMED3, TMED4, TMED5, TMED6, TMED7, TMED7-TICAM2, TMED9, TMEFF2, TMEM100, TMEM101, TMEM102, TMEM105, TMEM106A, TMEM106B, TMEM106C, TMEM107, TMEM108, TMEM109, TMEM109-DT, TMEM11, TMEM11-DT,
TMEM114, TMEM115, TMEM116, TMEM120A, TMEM120B, TMEM123, TMEM123-DT, TMEM126A, TMEM126B, TMEM127, TMEM128, TMEM129, TMEM130, TMEM131, TMEM131L, TMEM132A, TMEM132E, TMEM132E-DT, TMEM134, TMEM135, TMEM138, TMEM140, TMEM141, TMEM143, TMEM144,
TMEM145, TMEM147, TMEM147-AS1, TMEM14B, TMEM14B-DT, TMEM14C, TMEM150A, TMEM150B, TMEM154, TMEM156, TMEM158, TMEM160, TMEM161A, TMEM161B, TMEM161B-DT, TMEM165, TMEM167A, TMEM167B, TMEM167B-DT, TMEM168, TMEM170A, TMEM170B, TMEM171, TMEM175, TMEM179B,
TMEM18, TMEM18-DT, TMEM181, TMEM182, TMEM183A, TMEM183AP1, TMEM184A, TMEM184B, TMEM184C, TMEM185B, TMEM186, TMEM187, TMEM191A, TMEM192, TMEM198, TMEM198B, TMEM200A, TMEM200B, TMEM201, TMEM203, TMEM204, TMEM205, TMEM208, TMEM209, TMEM210,
TMEM212, TMEM214, TMEM216, TMEM217, TMEM218, TMEM219, TMEM221, TMEM222, TMEM223, TMEM230, TMEM231, TMEM232, TMEM233, TMEM234, TMEM237, TMEM238, TMEM242, TMEM243, TMEM245, TMEM246-AS1, TMEM248, TMEM250, TMEM253, TMEM254, TMEM255B,
TMEM256, TMEM258, TMEM259, TMEM26, TMEM26-AS1, TMEM260, TMEM263, TMEM263-DT, TMEM266-AS1, TMEM267, TMEM272, TMEM273, TMEM277P, TMEM30A-DT, TMEM30CP, TMEM33, TMEM35A, TMEM35B, TMEM37, TMEM38A, TMEM38B, TMEM39A, TMEM39B, TMEM40, TMEM41A,
TMEM41B, TMEM42, TMEM43, TMEM44, TMEM45A, TMEM47, TMEM50A, TMEM50B, TMEM51, TMEM51-AS1, TMEM52, TMEM52B, TMEM53, TMEM59, TMEM59L, TMEM60, TMEM62, TMEM63A, TMEM63B, TMEM64, TMEM65, TMEM67, TMEM68, TMEM69, TMEM70,
TMEM71, TMEM72, TMEM72-AS1, TMEM79, TMEM82, TMEM86A, TMEM87A, TMEM87B, TMEM8B, TMEM9, TMEM91, TMEM94, TMEM95, TMEM97, TMEM97P1, TMEM9B, TMF1, TMIGD3, TMOD1, TMOD2, TMOD3, TMOD4, TMPO, TMPO-AS1, TMPOP2,
TMPPE, TMPRSS11BNL, TMPRSS11F, TMPRSS12, TMPRSS15, TMPRSS3, TMPRSS4, TMPRSS5, TMPRSS9, TMSB10, TMSB4X, TMSB4XP4, TMT1A, TMT1B, TMTC1, TMTC2, TMTC3, TMTC4, TMUB1, TMUB2, TMX1, TMX2, TMX2-CTNND1, TMX3, TMX4,
TNC, TNF, TNFAIP1, TNFAIP2, TNFAIP3, TNFAIP6, TNFAIP8, TNFRSF10A, TNFRSF10A-DT, TNFRSF10B, TNFRSF10B-AS1, TNFRSF10D, TNFRSF14, TNFRSF18, TNFRSF19, TNFRSF1A, TNFRSF21, TNFRSF8, TNFRSF9, TNFSF11, TNFSF12, TNFSF12-TNFSF13, TNFSF13, TNFSF13B, TNFSF14,
TNFSF15, TNFSF18, TNFSF4, TNFSF8, TNFSF9, TNIK, TNIP1, TNIP2, TNIP3, TNK2, TNKS, TNKS2, TNKS2-DT, TNNI3, TNNI3K, TNNT1, TNP1, TNPO1, TNPO2, TNPO3, TNRC18, TNRC6A, TNRC6B, TNRC6C, TNRC6C-AS1,
TNS1, TNS2, TNS2-AS1, TNS3, TNS4, TNXB, TOB1, TOB1-AS1, TOB2, TOE1, TOGARAM1, TOGARAM2, TOLLIP, TOLLIP-DT, TOM1, TOM1L1, TOM1L2, TOMM20, TOMM20L, TOMM22, TOMM22P6, TOMM34, TOMM40, TOMM40L, TOMM5,
TOMM6, TOMM7, TOMM70, TONSL, TOP1, TOP1MT, TOP2A, TOP2B, TOP3A, TOP3B, TOP6BL, TOPBP1, TOR1A, TOR1AIP1, TOR1AIP2, TOR1B, TOR2A, TOR3A, TOR4A, TOX2, TOX4, TP53, TP53BP1, TP53BP2, TP53I11,
TP53I13, TP53I3, TP53INP1, TP53INP2, TP53RK, TP53TG1, TP53TG5, TP73, TPBG, TPCN1, TPCN2, TPD52, TPD52L1, TPD52L2, TPGS1, TPGS2, TPH2, TPI1, TPI1P2, TPK1, TPM1, TPM2, TPM3, TPM3P9, TPM4,
TPMT, TPP1, TPP2, TPPP, TPR, TPRA1, TPRG1, TPRG1L, TPRKB, TPRN, TPSG1, TPSP1, TPST1, TPST2, TPT1, TPTE2-AS1, TPTEP1, TPX2, TRA2A, TRA2B, TRABD, TRABD-AS1, TRABD2B, TRAC, TRADD,
TRAF1, TRAF2, TRAF3, TRAF3IP2, TRAF3IP2-AS1, TRAF3IP3, TRAF4, TRAF5, TRAF6, TRAF7, TRAFD1, TRAIP, TRAJ1, TRAJ11, TRAJ12, TRAJ18, TRAJ19, TRAJ2, TRAJ23, TRAJ24, TRAJ27, TRAJ28, TRAJ29, TRAJ3, TRAJ31,
TRAJ34, TRAJ35, TRAJ55, TRAJ61, TRAJ7, TRAK1, TRAK2, TRAM1, TRAM2, TRAM2-AS1, TRANK1, TRAP1, TRAPPC1, TRAPPC11, TRAPPC12, TRAPPC13, TRAPPC14, TRAPPC2, TRAPPC2B, TRAPPC2L, TRAPPC3, TRAPPC4, TRAPPC5, TRAPPC6A, TRAPPC6B,
TRAPPC8, TRAPPC9, TRAV10, TRAV12-2, TRAV13-1, TRAV13-2, TRAV14DV4, TRAV17, TRAV19, TRAV32, TRAV39, TRAV40, TRAV41, TRAV5, TRAV8-2, TRBC2, TRBJ1-6, TRBJ2-1, TRBJ2-2, TRBJ2-2P, TRBJ2-3, TRBJ2-4, TRBJ2-5, TRBJ2-6, TRBJ2-7,
TRBV12-2, TRBV12-4, TRBV13, TRBV14, TRBV27, TRBV30, TRBV7-3, TRBV7-5, TRCR1, TRD-AS1, TRDMT1, TRDN, TRDV1, TRDV3, TREM1, TREX1, TREX2, TRG-AS1, TRGC1, TRGJ1, TRGJP, TRGV1, TRGV10, TRGV11, TRGV7,
TRGV9, TRHDE, TRIAP1, TRIB1, TRIB2, TRIB3, TRIDDENT, TRIL, TRIM11, TRIM11-AS1, TRIM15, TRIM16, TRIM16L, TRIM2, TRIM21, TRIM22, TRIM23, TRIM24, TRIM25, TRIM26, TRIM27, TRIM28, TRIM29, TRIM31, TRIM31-AS1,
TRIM32, TRIM33, TRIM34, TRIM35, TRIM36, TRIM37, TRIM38, TRIM39, TRIM4, TRIM40, TRIM41, TRIM44, TRIM45, TRIM46, TRIM47, TRIM5, TRIM52, TRIM54, TRIM55, TRIM56, TRIM59, TRIM59-IFT80, TRIM6, TRIM6-TRIM34, TRIM62,
TRIM63, TRIM65, TRIM67, TRIM68, TRIM69, TRIM9, TRIML2, TRIO, TRIOBP, TRIP10, TRIP11, TRIP12, TRIP4, TRIP6, TRIQK, TRIR, TRIT1, TRMO, TRMT1, TRMT10A, TRMT10C, TRMT11, TRMT112, TRMT112P2, TRMT13,
TRMT1L, TRMT2A, TRMT44, TRMT5, TRMT6, TRMT61A, TRMT61B, TRMT9B, TRMU, TRNAU1AP, TRNP1, TRNT1, TROAP, TRPC1, TRPC2, TRPC3, TRPC4, TRPC4AP, TRPC6, TRPC6P5, TRPC6P7, TRPM1, TRPM2, TRPM3, TRPM4,
TRPM7, TRPM8, TRPS1, TRPT1, TRPV2, TRPV3, TRPV6, TRRAP, TRUB1, TRUB2, TSACC, TSC1, TSC2, TSC22D1, TSC22D2, TSC22D3, TSC22D4, TSEN15, TSEN2, TSEN34, TSEN54, TSFM, TSG101, TSGA10, TSHR,
TSHZ1, TSHZ2, TSHZ3, TSKS, TSKU, TSKU-AS1, TSLIG1, TSLIG2, TSLIG3B, TSLIG3C, TSLP, TSN, TSNARE1, TSNAX, TSNAX-DISC1, TSNAX-DT, TSNAXIP1, TSPAN1, TSPAN10, TSPAN12, TSPAN13, TSPAN14, TSPAN15, TSPAN17, TSPAN18,
TSPAN19, TSPAN2, TSPAN3, TSPAN31, TSPAN32, TSPAN33, TSPAN4, TSPAN5, TSPAN7, TSPAN8, TSPAN9-IT1, TSPOAP1, TSPOAP1-AS1, TSPY15P, TSPYL1, TSPYL2, TSPYL4, TSPYL6, TSR1, TSR2, TSR3, TSSC4, TSSK1B, TSSK3, TSSK6,
TSTD2, TSTD3, TTBK1, TTBK2, TTC1, TTC13, TTC14, TTC14-DT, TTC16, TTC17, TTC19, TTC21A, TTC21B, TTC22, TTC23, TTC24, TTC27, TTC28, TTC28-AS1, TTC3, TTC31, TTC32, TTC33, TTC34, TTC38,
TTC39A, TTC39B, TTC39C, TTC4, TTC41P, TTC5, TTC7A, TTC7B, TTC8, TTC9, TTC9-DT, TTC9C, TTF1, TTF2, TTI1, TTI2, TTK, TTL, TTLL1, TTLL11, TTLL11-IT1, TTLL12, TTLL13, TTLL2, TTLL3,
TTLL4, TTLL5, TTLL6, TTLL7, TTLL9, TTN, TTYH1, TTYH2, TTYH3, TUB-AS1, TUBA1A, TUBA1B, TUBA1C, TUBA3C, TUBA3FP, TUBA4A, TUBA4B, TUBAL3, TUBAP10, TUBAP11, TUBAP2, TUBB, TUBB2A, TUBB2B, TUBB3,
TUBB4B, TUBB6, TUBB8, TUBB8P1, TUBB8P4, TUBB8P5, TUBB8P6, TUBB8P7, TUBD1, TUBE1, TUBG1, TUBG2, TUBGCP2, TUBGCP3, TUBGCP4, TUBGCP5, TUBGCP6, TUFM, TUFT1, TUG1, TULP3, TULP4, TUSC1, TUSC2, TUSC3,
TUT1, TUT7, TVP23B, TWF1, TWF2, TWF2-DT, TWNK, TXK, TXLNA, TXLNB, TXLNG, TXLNGY, TXN, TXN2, TXNDC11, TXNDC12, TXNDC15, TXNDC16, TXNDC17, TXNDC2, TXNDC5, TXNDC8, TXNDC9, TXNIP, TXNL1,
TXNL4A, TXNL4B, TXNRD1, TXNRD1-AS1, TXNRD2, TYK2, TYMP, TYRO3, TYRP1, TYSND1, TYW1, TYW1B, TYW2, TYW3, TYW5, TZMP1, U2AF1L4, U2AF2, U2SURP, U2SURP-AS1, U47924.2, U47924.3, U7, U73169.1, U8,
U91324.1, UACA, UAP1, UBA1, UBA2, UBA5, UBA52, UBA6, UBA6-DT, UBAC1, UBAC2, UBAC2-AS1, UBALD1, UBALD2, UBAP1, UBAP1L, UBAP2, UBAP2L, UBASH3B, UBB, UBC, UBE2A, UBE2B, UBE2C, UBE2D1,
UBE2D2, UBE2D3, UBE2D4, UBE2E1, UBE2E3, UBE2F, UBE2F-SCLY, UBE2FP3, UBE2G1, UBE2G2, UBE2H, UBE2I, UBE2I-AS1, UBE2J1, UBE2K, UBE2L3, UBE2L5, UBE2L6, UBE2M, UBE2N, UBE2O, UBE2Q1, UBE2Q1-AS1, UBE2Q2, UBE2Q2P1,
UBE2R2, UBE2R2-AS1, UBE2S, UBE2T, UBE2U, UBE2V1, UBE2V1P4, UBE2V2, UBE2W, UBE2Z, UBE3A, UBE3B, UBE3C, UBE3D, UBE4A, UBE4B, UBFD1, UBL3, UBL4A, UBL5, UBL7, UBL7-DT, UBLCP1, UBN1, UBN2,
UBOX5, UBP1, UBQLN1, UBQLN1-AS1, UBQLN2, UBQLN4, UBR1, UBR2, UBR3, UBR4, UBR5, UBR7, UBTD1, UBTD2, UBTF, UBXN1, UBXN10, UBXN10-AS1, UBXN11, UBXN2A, UBXN2B, UBXN4, UBXN6, UBXN7, UBXN7-AS1,
UBXN8, UCA1, UCHL1-DT, UCHL3, UCHL5, UCK1, UCK2, UCKL1, UCKL1-AS1, UCN2, UCP2, UEVLD, UFC1, UFD1, UFD1-AS1, UFL1, UFM1, UFSP1, UFSP2, UGCG, UGDH, UGDH-AS1, UGGT1, UGGT2, UGP2,
UGT1A11P, UGT1A6, UGT1A7, UGT2A2, UGT2A3P7, UGT2B15, UGT2B4, UGT2B7, UGT8, UHMK1, UHRF1, UHRF2, UIMC1, ULBP1, ULBP2, ULBP3, ULK1, ULK2, ULK3, ULK4, UMAD1, UMLILO, UMODL1, UMPS, UNC119,
UNC13A, UNC13B, UNC13D, UNC45A, UNC50, UNC5B, UNC5B-AS1, UNC5CL, UNC5D, UNC79, UNC80, UNC93B1, UNG, UNK, UNKL, UNKL-AS1, UPF1, UPF2, UPF3A, UPF3B, UPK1A, UPK2, UPK3A, UPP1, UPP2,
UPRT, UQCC1, UQCC2, UQCC3, UQCC4, UQCC5, UQCC6, UQCR10, UQCR11, UQCRB, UQCRB-AS1, UQCRBP2, UQCRC2, UQCRFS1-DT, UQCRH, UQCRQ, URB1, URB2, URGCP, URI1, URM1, UROD, UROS, USB1, USE1,
USF1, USF2, USF3, USH1C, USH1G, USO1, USP1, USP10, USP11, USP12, USP13, USP14, USP15, USP16, USP18, USP19, USP2, USP2-AS1, USP20, USP21, USP22, USP24, USP25, USP27X, USP27X-DT,
USP28, USP3, USP3-AS1, USP30, USP31, USP32, USP33, USP34, USP35, USP36, USP37, USP38, USP38-DT, USP39, USP4, USP40, USP41P, USP42, USP43, USP45, USP46, USP46-DT, USP47, USP48, USP49,
USP5, USP51, USP53, USP54, USP6NL, USP6NL-AS1, USP7, USP7P1, USP8, USP9X, USPL1, UST, UTP11, UTP14A, UTP14C, UTP15, UTP18, UTP20, UTP23, UTP25, UTP3, UTP4, UTP6, UTRN, UTS2B,
UVRAG, UVSSA, UXS1, UXT, UXT-AS1, VAC14, VAMP1, VAMP2, VAMP3, VAMP4, VAMP7, VAMP8, VANGL1, VANGL2, VAPA, VAPB, VARS1, VARS2, VASH2, VASN, VASP, VAT1, VAT1L, Vault-3, VAV1,
VAV3, VAV3-AS1, VBP1, VCAM1, VCAN, VCAN-AS1, VCF1, VCL, VCP, VCPIP1, VCPKMT, VCX, VDAC1, VDAC2, VDAC2P4, VDAC3, VDR, VEGFA, VEGFD, VEPH1, VEZF1, VEZT, VGF, VGLL3, VGLL4,
VILL, VIM, VIM-AS1, VIPAS39, VIPR1, VIPR2, VIRMA, VIRMA-DT, VIT, VKORC1, VKORC1L1, VLDLR, VLDLR-AS1, VMA12, VMA22, VMAC, VMP1, VN1R37P, VN1R38P, VN1R67P, VN1R76P, VN1R80P, VN2R10P, VNN1, VNN3P,
VOPP1, VPS11, VPS13A, VPS13B, VPS13B-DT, VPS13C, VPS13D, VPS16, VPS18, VPS25, VPS26A, VPS26B, VPS26C, VPS28, VPS29, VPS33A, VPS33B, VPS33B-DT, VPS35, VPS35L, VPS36, VPS37A, VPS37B, VPS37C, VPS37D,
VPS39, VPS41, VPS45, VPS4A, VPS4B, VPS50, VPS51, VPS52, VPS53, VPS72, VPS8, VPS9D1, VRK1, VRK2, VRK3, VRTN, VSIG1, VSIG10, VSIG10L, VSIR, VSNL1, VSTM1, VSTM2L, VSTM5, VTA1,
VTCN1, VTI1A, VTN, VTRNA1-1, VTRNA1-2, VTRNA1-3, VTRNA2-1, VWA1, VWA5A, VWA5B1, VWA5B2, VWA7, VWA8, VWA8-AS1, VWC2L, VXN, WAC, WAPL, WAPL-DT, WARS1, WARS2, WARS2-AS1, WAS, WASF1, WASF2,
WASF3, WASHC2A, WASHC2C, WASHC2FP, WASHC3, WASHC4, WASHC5, WASHC5-AS1, WASL, WASL-DT, WBP1, WBP11, WBP2, WBP2NL, WBP4, WDCP, WDFY1, WDFY2, WDFY3, WDFY3-AS1, WDFY3-AS2, WDFY4, WDHD1, WDPCP, WDR1,
WDR11, WDR11-DT, WDR12, WDR13, WDR17, WDR18, WDR19, WDR20, WDR24, WDR25, WDR26, WDR27, WDR3, WDR31, WDR33, WDR35, WDR35-DT, WDR36, WDR37, WDR38, WDR4, WDR41, WDR43, WDR44, WDR45,
WDR45B, WDR46, WDR47, WDR48, WDR5, WDR53, WDR54, WDR55, WDR59, WDR5B, WDR5B-DT, WDR6, WDR62, WDR64, WDR7, WDR7-OT1, WDR70, WDR73, WDR74, WDR75, WDR76, WDR77, WDR81, WDR82, WDR83,
WDR83OS, WDR86, WDR86-AS1, WDR87, WDR87BP, WDR89, WDR90, WDR91, WDR97, WDSUB1, WDTC1, WEE1, WEE2-AS1, WFDC1, WFDC10A, WFDC2, WFDC21P, WFDC3, WFS1, WHAMM, WHR1, WHRN, WHSC1L2P, WIF1, WIPF1,
WIPF2, WIPI1, WIPI2, WIZ, WLS, WNK1, WNK2, WNK3, WNK4, WNT1, WNT10A, WNT10B, WNT11, WNT16, WNT2B, WNT3, WNT5A, WNT5B, WNT6, WRAP53, WRAP73, WRN, WRNIP1, WSB1, WSB2,
WSCD1, WSCD2, WT1, WTAP, WTAPP1, WTIP, WWC1, WWC2, WWC2-AS1, WWC3, WWOX, WWP1, WWP2, WWTR1, WWTR1-AS1, XAB2, XAF1, XBP1, XDH, XIAP, XIRP1, XIRP2, XIST, XKR6, XKR8,
XKR9, XKRX, XNDC1N, XPA, XPC, XPNPEP1, XPNPEP2, XPNPEP3, XPO1, XPO4, XPO5, XPO6, XPO7, XPOT, XPOTP1, XPR1, XRCC1, XRCC2, XRCC3, XRCC4, XRCC5, XRCC6, XRCC6P3, XRN1, XRN2,
XRRA1, XTBD1, XXYLT1, XXYLT1-AS2, XYLB, XYLT1, YAE1, YAE1-DT, YAF2, YAP1, YAP1-DT, YARS1, YARS2, YBEY, YBX1, YBX3, YDJC, YEATS4, YES1, YIF1A, YIF1B, YIPF1, YIPF2, YIPF3, YIPF4,
YIPF5, YIPF6, YIPF7, YJU2, YJU2B, YKT6, YLPM1, YME1L1, YOD1, YPEL1, YPEL2, YPEL3, YPEL3-DT, YPEL4, YPEL5, YPEL5P4, YRDC, YTHDC1, YTHDC2, YTHDF1, YTHDF2, YTHDF3, YWHAB, YWHAE, YWHAEP7,
YWHAG, YWHAH, YWHAH-AS1, YWHAQ, YWHAQP9, YWHAZ, YY1, YY1AP1, Y_RNA, Z82217.1, Z82244.2, Z92544.2, Z93241.1, Z93930.2, Z93930.3, Z94721.1, Z95114.4, Z97192.3, Z97198.1, Z97200.1, Z97205.2, Z98752.4, Z99572.1, Z99774.1, Z99943.1,
ZAP70, ZAR1L, ZBBX, ZBED11, ZBED2, ZBED3, ZBED3-AS1, ZBED4, ZBED5, ZBED5-AS1, ZBED6, ZBED8, ZBED8L, ZBP1, ZBTB1, ZBTB10, ZBTB11, ZBTB11-AS1, ZBTB12, ZBTB14, ZBTB16, ZBTB17, ZBTB18, ZBTB2, ZBTB20,
ZBTB21, ZBTB22, ZBTB25, ZBTB26, ZBTB3, ZBTB32, ZBTB34, ZBTB35, ZBTB37, ZBTB38, ZBTB4, ZBTB40, ZBTB41, ZBTB43, ZBTB44, ZBTB44-DT, ZBTB45, ZBTB47, ZBTB48, ZBTB49, ZBTB5, ZBTB6, ZBTB7A, ZBTB7B, ZBTB7C,
ZBTB8B, ZBTB9, ZC2HC1A, ZC2HC1C, ZC3H10, ZC3H11A, ZC3H12A, ZC3H12B, ZC3H12C, ZC3H12D, ZC3H13, ZC3H14, ZC3H15, ZC3H18, ZC3H3, ZC3H4, ZC3H6, ZC3H7A, ZC3H7B, ZC3H8, ZC3HAV1, ZC3HC1, ZC4H2, ZCCHC10, ZCCHC12,
ZCCHC14, ZCCHC17, ZCCHC2, ZCCHC24, ZCCHC3, ZCCHC4, ZCCHC7, ZCCHC8, ZCCHC9, ZCRB1, ZCWPW1, ZCWPW2, ZDHHC1, ZDHHC12, ZDHHC13, ZDHHC14, ZDHHC16, ZDHHC17, ZDHHC18, ZDHHC20, ZDHHC23, ZDHHC24, ZDHHC3, ZDHHC4, ZDHHC5,
ZDHHC6, ZDHHC7, ZDHHC8, ZDHHC8BP, ZDHHC9, ZEB1, ZEB1-AS1, ZEB2, ZEB2-AS1, ZER1, ZFAND1, ZFAND2A, ZFAND2A-DT, ZFAND2AP2, ZFAND2B, ZFAND3, ZFAND3-DT, ZFAND4, ZFAND5, ZFAND6, ZFAS1, ZFAT, ZFC3H1, ZFHX2, ZFHX3,
ZFHX3-AS1, ZFHX4, ZFHX4-AS1, ZFP1, ZFP14, ZFP2, ZFP28, ZFP28-DT, ZFP3, ZFP3-DT, ZFP30, ZFP36, ZFP36L1, ZFP36L2, ZFP37, ZFP41, ZFP42, ZFP57, ZFP62, ZFP64, ZFP69, ZFP69B, ZFP90, ZFP91, ZFPL1,
ZFPM1, ZFPM2, ZFR, ZFR2, ZFTRAF1, ZFX, ZFX-AS1, ZFYVE1, ZFYVE16, ZFYVE19, ZFYVE21, ZFYVE26, ZFYVE27, ZFYVE28, ZFYVE9, ZG16, ZGLP1, ZGPAT, ZGRF1, ZHX1, ZHX1-C8orf76, ZHX2, ZHX3, ZIK1, ZIM2-AS1,
ZKSCAN1, ZKSCAN2, ZKSCAN2-DT, ZKSCAN3, ZKSCAN4, ZKSCAN5, ZKSCAN7P1, ZKSCAN8, ZMAT1, ZMAT2, ZMAT3, ZMAT4, ZMAT5, ZMIZ1, ZMIZ1-AS1, ZMIZ2, ZMPSTE24, ZMYM1, ZMYM2, ZMYM3, ZMYM4, ZMYM5, ZMYM6, ZMYND10, ZMYND11,
ZMYND12, ZMYND19, ZMYND8, ZNF10, ZNF100, ZNF101, ZNF106, ZNF107, ZNF112, ZNF114, ZNF12, ZNF121, ZNF132, ZNF133, ZNF134, ZNF135, ZNF136, ZNF138, ZNF14, ZNF140, ZNF141, ZNF142, ZNF143, ZNF143-AS1, ZNF146,
ZNF148, ZNF155, ZNF16, ZNF160, ZNF165, ZNF169, ZNF17, ZNF174, ZNF175, ZNF18, ZNF180, ZNF181, ZNF182, ZNF184, ZNF185, ZNF189, ZNF19, ZNF195, ZNF2, ZNF20, ZNF200, ZNF202, ZNF205, ZNF207, ZNF211,
ZNF212, ZNF213, ZNF213-AS1, ZNF214, ZNF215, ZNF217, ZNF219, ZNF22-AS1, ZNF221, ZNF222, ZNF223, ZNF224, ZNF225, ZNF225-AS1, ZNF226, ZNF227, ZNF229, ZNF23, ZNF230, ZNF230-DT, ZNF232, ZNF232-AS1, ZNF233, ZNF234, ZNF235,
ZNF236, ZNF236-DT, ZNF239, ZNF24, ZNF248, ZNF25, ZNF25-DT, ZNF250, ZNF251, ZNF252P, ZNF253, ZNF254, ZNF256, ZNF257, ZNF26, ZNF260, ZNF263, ZNF264, ZNF266, ZNF267, ZNF268, ZNF271P, ZNF273, ZNF274, ZNF276,
ZNF276-AS1, ZNF277, ZNF277-AS1, ZNF28, ZNF280A, ZNF280B, ZNF280C, ZNF280D, ZNF281, ZNF282, ZNF283, ZNF284, ZNF285, ZNF286A, ZNF286B, ZNF287, ZNF292, ZNF295-AS1, ZNF3, ZNF300, ZNF300P1, ZNF302, ZNF304, ZNF311, ZNF317,
ZNF318, ZNF319, ZNF32, ZNF320, ZNF321P, ZNF322, ZNF324, ZNF324B, ZNF326, ZNF329, ZNF331, ZNF333, ZNF334, ZNF335, ZNF337, ZNF337-AS1, ZNF33A, ZNF33B, ZNF34, ZNF341, ZNF341-AS1, ZNF343, ZNF346, ZNF347, ZNF350,
ZNF354A, ZNF354B, ZNF354C, ZNF362, ZNF367, ZNF37A, ZNF37BP, ZNF382, ZNF383, ZNF384, ZNF385A, ZNF385B, ZNF385D-AS2, ZNF391, ZNF394, ZNF395, ZNF396, ZNF397, ZNF398, ZNF407, ZNF407-AS1, ZNF408, ZNF41, ZNF410, ZNF414,
ZNF416, ZNF417, ZNF418, ZNF419, ZNF420, ZNF425, ZNF426, ZNF426-DT, ZNF428, ZNF429, ZNF43, ZNF430, ZNF431, ZNF432, ZNF433, ZNF433-AS1, ZNF436, ZNF436-AS1, ZNF438, ZNF44, ZNF440, ZNF441, ZNF442, ZNF443, ZNF444,
ZNF445, ZNF446, ZNF449, ZNF45, ZNF451, ZNF454, ZNF460, ZNF460-AS1, ZNF461, ZNF462, ZNF468, ZNF471, ZNF473, ZNF473-AS1, ZNF473CR, ZNF474, ZNF474-AS1, ZNF475, ZNF48, ZNF483, ZNF484, ZNF485, ZNF486, ZNF487, ZNF490,
ZNF491, ZNF492, ZNF493, ZNF496, ZNF497, ZNF500, ZNF501, ZNF502, ZNF503, ZNF503-AS1, ZNF503-AS2, ZNF506, ZNF507, ZNF510, ZNF511, ZNF511-PRAP1, ZNF512, ZNF513, ZNF514, ZNF516, ZNF516-AS1, ZNF516-DT, ZNF517, ZNF518A, ZNF519,
ZNF521, ZNF524, ZNF525, ZNF526, ZNF527, ZNF528, ZNF529, ZNF529-AS1, ZNF530, ZNF532, ZNF536, ZNF540, ZNF541, ZNF542P, ZNF543, ZNF544, ZNF546, ZNF547, ZNF548, ZNF549, ZNF550, ZNF551, ZNF552, ZNF554, ZNF555,
ZNF556, ZNF557, ZNF558, ZNF559, ZNF559-ZNF177, ZNF561, ZNF562, ZNF563, ZNF564, ZNF565, ZNF566, ZNF566-AS1, ZNF567, ZNF568, ZNF569, ZNF56P, ZNF57, ZNF570, ZNF571, ZNF572, ZNF573, ZNF574, ZNF575, ZNF576, ZNF577,
ZNF578, ZNF579, ZNF580, ZNF581, ZNF582, ZNF582-DT, ZNF583, ZNF584, ZNF585A, ZNF585B, ZNF586, ZNF587, ZNF587B, ZNF589, ZNF592, ZNF593, ZNF594, ZNF594-DT, ZNF595, ZNF596, ZNF597, ZNF598, ZNF599, ZNF600, ZNF605,
ZNF607, ZNF608, ZNF609, ZNF610, ZNF611, ZNF613, ZNF614, ZNF615, ZNF616, ZNF618, ZNF619, ZNF621, ZNF622, ZNF623, ZNF624, ZNF625, ZNF626, ZNF627, ZNF628, ZNF629, ZNF630, ZNF638, ZNF639, ZNF641, ZNF644,
ZNF646, ZNF649, ZNF649-AS1, ZNF652, ZNF652-AS1, ZNF653, ZNF654, ZNF655, ZNF658, ZNF66, ZNF664, ZNF665, ZNF667, ZNF667-AS1, ZNF668, ZNF669, ZNF670, ZNF670-ZNF695, ZNF671, ZNF672, ZNF674, ZNF674-AS1, ZNF675, ZNF678, ZNF680,
ZNF681, ZNF682, ZNF683, ZNF684, ZNF687, ZNF687-AS1, ZNF688, ZNF689, ZNF69, ZNF691, ZNF691-DT, ZNF692, ZNF692-DT, ZNF695, ZNF696, ZNF697, ZNF699, ZNF7, ZNF70, ZNF700, ZNF701, ZNF702P, ZNF703, ZNF704, ZNF705A,
ZNF706, ZNF708, ZNF709, ZNF711, ZNF713, ZNF714, ZNF717, ZNF718, ZNF721, ZNF724, ZNF726, ZNF727, ZNF728, ZNF729, ZNF730, ZNF732, ZNF736, ZNF737, ZNF738, ZNF74, ZNF740, ZNF746, ZNF747, ZNF747-DT, ZNF749,
ZNF75A, ZNF75D, ZNF76, ZNF761, ZNF763, ZNF764, ZNF765, ZNF766, ZNF767P, ZNF768, ZNF77, ZNF770, ZNF771, ZNF772, ZNF774, ZNF775, ZNF776, ZNF778, ZNF778-DT, ZNF780A, ZNF780B, ZNF781, ZNF782, ZNF783, ZNF784,
ZNF785, ZNF786, ZNF787, ZNF789, ZNF79, ZNF790, ZNF790-AS1, ZNF791, ZNF792, ZNF793, ZNF793-AS1, ZNF799, ZNF8, ZNF8-DT, ZNF8-ERVK3-1, ZNF800, ZNF804A, ZNF805, ZNF808, ZNF81, ZNF814, ZNF816, ZNF816-ZNF321P, ZNF818P, ZNF821,
ZNF823, ZNF826P, ZNF827, ZNF829, ZNF83, ZNF830, ZNF831, ZNF833P, ZNF836, ZNF837, ZNF839, ZNF84, ZNF84-DT, ZNF841, ZNF843, ZNF844, ZNF845, ZNF85, ZNF850, ZNF850-DT, ZNF860, ZNF862, ZNF865, ZNF875, ZNF876P,
ZNF878, ZNF879, ZNF880, ZNF891, ZNF892, ZNF90, ZNF91, ZNF92, ZNF93, ZNF98, ZNFX1, ZNHIT1, ZNHIT2, ZNHIT3, ZNHIT6, ZNRD2, ZNRF1, ZNRF2, ZNRF3, ZNRF3-AS1, ZP1, ZP3, ZPBP2, ZPLD1, ZPR1,
ZRANB1, ZRANB2, ZRANB2-DT, ZRANB3, ZRSR2, ZSCAN1, ZSCAN10, ZSCAN12, ZSCAN16, ZSCAN16-AS1, ZSCAN18, ZSCAN2, ZSCAN20, ZSCAN21, ZSCAN22, ZSCAN23, ZSCAN25, ZSCAN26, ZSCAN29, ZSCAN30, ZSCAN31, ZSCAN32, ZSCAN5A, ZSCAN5A-AS1, ZSCAN9,
ZSWIM1, ZSWIM2, ZSWIM3, ZSWIM4, ZSWIM5, ZSWIM6, ZSWIM7, ZSWIM8, ZSWIM9, ZW10, ZWILCH, ZWINT, ZXDA, ZXDB, ZYG11A, ZYG11B, ZYX, ZZEF1, ZZZ3
